Organism: Drosophila melanogaster
Source: FlyBase gene groups

Members (6):
grim, hid, Prx4, rpr, HtrA2, skl

Gene group: Rhg proteins (RHG)
Identifier: FBgg0000177
